Organism: Danio rerio
Source: Gene Ontology annotations
Aspect: cellular component
Evidence codes: IBA biological aspect of ancestor; IEA electronic annotation; ISS sequence or structural similarity

Genes annotated directly (3):
- nudt21 (nudix hydrolase 21): part of, IEA; ISS; IBA
- cpsf6: part of, ISS
- clp1: part of, IEA

Further genes annotated to more specific terms (7):
cstf1 cstf2 cstf3 fip1l1b ssu72 sympk tut1

GO term: mRNA cleavage factor complex
Any macromolecular complex involved in cleavage or polyadenylation of mRNA molecules.
Identifier: GO:0005849
Parent terms: is a nuclear protein-containing complex
Child terms with annotated genes: mRNA cleavage and polyadenylation specificity factor complex (6); mRNA cleavage stimulating factor complex (2)
